Organism: Homo sapiens
Source: ChEA3 tissue library, circulatory
Content: genes co-expressed with the factor in samples of this tissue

Co-expressed genes (300):
N4BP2L2, NKTR, SMG1, MBD5, PFN1P2, PHC3, MAK, TIGD1, BRWD1, LHFPL5, HELB, ZBTB37, CYB5R4, FNTA, SHOC1, B4GALNT2, KMT2C, GPR18, UBN2, SERPINA10, MKLN1, SHPRH, RP11-203I2.2, CREBZF, VMP1,
ZBTB44, USP15, ZNF233, TTC34, SMAD2, GOLGA2P5, BAZ2B, ZEB2, INTS6, SPEF2, POLR1HASP, AKR1B15, JAK2, MPV17L, NPIPB9, NPAP1, OGT, ZNF207, TET2, MON2, RP11-646I6.3, PDSS1P1, RP11-1023L17.1, ATM, IGFL4,
RP11-22B10.3, DGKH, DDHD1, ARID1B, NPIPB5, ERVW-1, RP11-308D16.2, OLA1P3, AC092881.1, MYSM1, ZNF439, KCNJ13, ZNF37BP, PTAR1, ZBTB25, AC008072.1, KLF8, KIAA2012, NUFIP2, CFL1P1, ASB4, PNISR, KLRD1, EFCAB13, SCAF11,
LYST, ZNF37A, ZNF670-ZNF695, PTEN, ACSM2A, RP11-124L9.2, RP11-484L7.2, BMS1P1, NOTCH2NLA, VNN3P, CCDC171, EPPIN, TRAPPC3L, SPATA6L, UNC80, CCDC125, EYS, SMCHD1, USP34, POU5F2, DELEC1, NXNL2, ZNF445, KDM7A, ANKRD36BP2,
UTS2B, RP11-453N18.1, AP3B2, PHIP, ZNF280D, NAIP, ODF2L, OXNAD1, FCRL1, DYNAP, AL023806.1, KIAA0825, ZNF638, DLEU1, DICER1, HNRNPA1P76, CTD-2554C21.2, S100PBP, WHAMMP2, RPAP2, ATAD2B, CEP350, RP11-386I23.1, STK33, ZDHHC17,
AP000769.1, CCDC30, RUFY3, SREK1, FAM151B, GPR155, VPS13C, DDX17, NIPBL, TEX9, LRRC37BP1, RP11-153M7.3, GLB1L3, AGO3, SMG1P1, LRRC37A3, ZNF83, ZFP14, RP11-157K17.5, NUDT16L2P, GPATCH2L, ZMYM6, TAS2R18P, ATXN7, AC024560.3,
TMC2, ZNF292, PGBD2, AC073333.1, CLN5, EFCAB5, ARID2, BLOC1S6, ARL17A, TAOK1, FGF13, ANKRD20A8P, TPH2, CAPS2, SNRPGP18, ALG13, ACSM2B, ANKRD10, KANSL1L, NPIPB4, RP11-9J18.1, ASPA, GALR1, C4BPB, ZNF75D,
APOL4, HELZ, CFLAR, OGA, ZNF44, ADH4, CLEC4E, FAM47E, SNX13, CLK4, TAS2R64P, ZNF655, INO80D, ANKRD20A19P, AL136097.1, USF3, ZNF154, RP11-33B1.1, FMN1, RLIMP1, FOXO3, RP11-504P24.3, GADL1, ZFYVE16, SPDYE5,
TMEM14EP, ZNF529, ZNF440, CPLANE1, HLA-L, CTD-2311M21.2, CRLF3, PIKFYVE, PCDHA4, LNPEP, ZNF546, TTC14, RNPC3, CLMN, ARHGEF6, TEX35, CFAP69, ROCK1, REV3L, ZNF621, RAPGEF6, GOLGA2P11, TMEM45A, ZMYM2, NOPCHAP1,
CSF3R, CDKL5, RCOR3, DPY19L2P2, ATP10B, CCDC148, ZNF562, LRCH3, NFAT5, RP11-182I10.1, RP11-455G16.1, GRK3, NPHP3, PARP15, ZNF506, HMBOX1, ZNF814, KRABD5, PDE6A, LINC02898, RBL2, HECTD2, IGFL2, LPP, MTRFR,
SCART1, WHAMMP3, TUT4, FAM185BP, CC2D2B, RP11-497H16.7, MARCHF1, TENT2, ZNF235, KCNB1, RP11-231N9.1, FAM241A, SULT1C5P, LRRC37B, BMP2K, ATOSA, IKZF3, TBL1XR1, SMG1P3, IL16, ZC3H11D, IFNW1, BCLAF3, BLTP1, NBPF1,
ZNF782, RBM39, USP45, AAK1, RP11-226E21.4, ATXN3, ZNF780A, GOLGA8N, DNAJB14, NSD3, COA1, SSBP2, ZNF224, MYO9A, KANSL1, PHF3, OPRM1, ZC3H11A, PUS7L, PPIP5K2, MTO1, RP11-632K20.7, PTGR2, POC1B, ZSCAN30

Transcription factor: DMTF1 (cyclin D binding myb like transcription factor 1)
